# STK33 (serine/threonine kinase 33)

Organism: Homo sapiens
Source: PTMsigDB
Category: kinase substrate sites from in vitro kinase-to-phosphosite screens

Substrates and sites (17):
- SRRM2 (serine/arginine repetitive matrix 2): S2398
- NDRG3 (NDRG family member 3): T240
- PHKA2 (phosphorylase kinase regulatory subunit alpha 2): S7
- STK33 (serine/threonine kinase 33): S470; S441; T440
- OXSR1 (oxidative stress responsive kinase 1): S339
- PRP4K (pre-mRNA processing factor kinase PRP4K): S580
- CARHSP1 (calcium regulated heat stable protein 1): S30; S32
- HNRNPU (heterogeneous nuclear ribonucleoprotein U): S252
- CHAF1B (chromatin assembly factor 1 subunit B): S410
- TOMM70 (translocase of outer mitochondrial membrane 70): S91
- SF3B1 (splicing factor 3b subunit 1): T125
- XRCC6 (X-ray repair cross complementing 6): S6
- ZRANB2 (zinc finger RANBP2-type containing 2): S120; S307
- YAP1 (Yes1 associated transcriptional regulator): S351
- PRRC2C (proline rich coiled-coil 2C): T1244
- KHDRBS1 (KH RNA binding domain containing, signal transduction associated 1): S35; T33
- PRRC2B (proline rich coiled-coil 2B): S1132
